Transcription factor: ZSCAN18 (zinc finger and SCAN domain containing 18)
Species: Homo sapiens
Database: ChEA3 tissue library, retina
Content: genes co-expressed with the factor in samples of this tissue

Co-expressed genes (300):
SYNGR1, SLC22A17, SCAMP5, GNAZ, PLEKHB1, GPR137B, OSBP2, USP11, PNMA8B, MXRA7, SHROOM2, GLB1L2, MAPK4, ALDOC, VOPP1, DHPS, TSPAN3, CLCN4, GET1, ENO2, ARL3, PPP1R3F, RTN4RL1, MOAP1, LAMP5,
ROGDI, RGS9BP, PPM1H, CDC42EP4, PDE6B, SNAP25, NRL, SMIM10L2A, AMIGO1, NGRN, GBA2, GNAT1, PDE6G, SNRPN, ROM1, SPEF1, SLC25A4, ST3GAL5, GPRASP1, GTPBP1, TMCC2, ARR3, RP5-1187M17.10, REEP2, AKAP8L,
CRY2, SLC32A1, RAX2, SEPTIN4, BICDL1, GUCA1A, KAT5, HS6ST1, GABARAPL1, CNKSR2, DDC, PCBP3, ADD1, GUCY2D, NEURL1, NSF, NAPB, REEP6, BBS4, UBE2QL1, GUCA1C, CIPC, LRIT1, DOC2B, LGALSL,
B4GAT1, ATP8A2, LRTM1, GLS2, ATP1A3, PRCD, ZFR2, SYNDIG1L, PACSIN1, CABP4, GNB5, DRD1, APBB1, SELENOK, ABCG1, PAIP2B, MAK, DSCAML1, CDS1, SLC12A5, HLF, SYP, MYL4, VAT1L, MTUS1,
SLC34A1, ATP6V0A1, BEX2, LAPTM4B, TAFA3, CBX7, WIF1, HCN1, CLSTN1, PKP1, HPCAL4, DNAJC6, TTC3P1, ANKRD33, KIF1A, RP1L1, RDH12, NECAP1, AMPH, AANAT, CDIP1, FRMPD2, TUB, MAP1LC3A, MEF2C,
VPS37A, LRIT2, DTNBP1, RETREG3, ZNF432, RRH, TOB2, GRIK1, AP3M2, GRK1, TULP1, CPNE6, PRR35, NGB, PTPRN, CYTH1, LRRC23, PRPH2, TCEAL2, SERPINI1, RASSF2, BEX5, PANK4, CAMK1D, ANO2,
LIN7A, PCP2, PCSK2, KLHL8, SLC24A1, ESPN, PSD, RAB18, CPLX3, PTPRN2, ENPP5, NRXN2, SH3GL2, TSPAN7, DBP, ELOVL4, NAP1L2, CACNB2, NXNL1, SYNPR, CKB, BCL2L13, ARSG, NRTN, ZNF875,
SNCB, KCNV2, GOLGA1, RS1, CA2, KCNJ14, USP2, LIN7B, FMN1, GRTP1, GABRR1, OR13J1, ENDOV, SLC6A1, SLC46A3, TMEM221, TJP2, MADD, RP11-96L14.7, GABARAPL2, MARCHF9, ABHD10, IMPG1, AGT, EGF,
LHFPL4, CDS2, TCEAL6, LNP1, AP3S2, GRK7, JPH3, FABP12, GPR152, AIPL1, PLA2G4C, CNGB1, TAFA5, RHO, GPR162, APOE, KCND3, OPN1LW, GAD1, MAP4K1, ZPBP, VASH1, CNGA1, BHLHE23, MT3,
CLCNKA, SLC38A3, CAMTA1, EPHB6, JAKMIP1, EZH1, DIRAS2, TOM1L2, RHPN2, SLC8A3, CACNA1F, SLC25A42, FBXW4, LBHD1, RLBP1, UNC13C, RP11-529A4.12, BBOF1, FSCN2, BSCL2, RCAN2, OXR1, EIF4E1B, GABRG3, LRRC24,
PTPRU, PROM1, GRM1, PIGH, ALPL, PPFIA3, PPP2R2B, WNK2, BBS12, SLC6A6, KBTBD4, GABRD, TSR2, LHFPL3, IQGAP2, PDXP, CASZ1, GPR158, DYNC1I1, NTRK2, ZNF540, TMEM25, CCDC177, CIRBP, AGPAT3,
ELMOD1, SPHKAP, EVL, CALB2, KRT222, HDAC5, DGKE, KCNH2, CACNA2D4, PGBD5, SPRYD3, PIP4P1, BRD3OS, ABCA4, GUCA1B, RDH8, PGGT1BP1, SNAP91, CDIPTOSP, STK35, WDTC1, TSHZ1, KCNB1, FAM222A, SERF1B
